Organism: Xenopus tropicalis
Source: Alliance of Genome Resources disease annotations
Evidence codes: IEA electronic annotation

Associated genes (1):
- rhbdf2 (rhomboid 5 homolog 2): implicated via orthology, IEA based on RHBDF2 (Hsa), Rhbdf2 (Mmu)

Disease: palmoplantar keratoderma-esophageal carcinoma syndrome
A syndrome characterized by palmoplantar keratoderma and esophageal cancer that has material basis in heterozygous mutation in the RHBDF2 gene on chromosome 17q25.1.
Identifier: DOID:0111506
Synonyms: Bennion-Patterson syndrome; Howell Evans syndrome; keratosis palmaris et plantaris with esophageal cancer; keratosis palmoplantaris-esophageal carcinoma syndrome; keratosis palmoplantaris with esophageal cancer; palmoplantar hyperkeratosis-esophageal carcinoma syndrome
Parent terms: is a autosomal dominant disease; is a syndrome; is a palmoplantar keratosis; is a esophageal cancer
